# NONMMUG032560

Organism: Mus musculus
Source: miEAA, NPInter mature

microRNAs (8):
- mmu-miR-1249-3p
- mmu-miR-136-5p
- mmu-miR-296-5p
- mmu-miR-331-3p
- mmu-miR-351-5p
- mmu-miR-370-3p
- mmu-miR-6367
- mmu-miR-6394
